# Acquired partial lipodystrophy

Organism: Homo sapiens
Source: Enrichr library DisGeNET
Set type: genes associated with a disease
Resource: https://www.disgenet.org

Genes (17):
TG PIK3R1 PLIN1 WRN LMNB1 PPARG BSCL2 LMNB2 LMNA AKT2 SREBF1 CRABP2 CIDEC CASR CRP LEP MYOG
